# LDC4297

Organism: Homo sapiens
Source: Probes & Drugs

Targets (4):
- CDK1 (cyclin dependent kinase 1): biochemical pActivity 7.28
- CDK2 (cyclin dependent kinase 2): biochemical pActivity 8.19
- CDK7 (cyclin dependent kinase 7): biochemical pActivity 9.89
- CDK9 (cyclin dependent kinase 9): biochemical pActivity 5.77
